# peroxisome fission

Organism: Candida albicans SC5314
Source: Gene Ontology annotations
Aspect: biological process
Evidence codes: IBA biological aspect of ancestor; IEA electronic annotation

The division of a mature peroxisome within a cell to form two or more separate peroxisome compartments.

Genes annotated directly (1):
- CAALFM_CR06930WA (uncharacterized protein): acts upstream of or within, IEA

Genes annotated directly: involved in, IBA (5):
- CAALFM_C602970CA (uncharacterized protein)
- CAALFM_C700120WA (uncharacterized protein)
- DNM1 (dynamin-related GTPase)
- PEX11 (Pex11p)
- VPS1 (dynamin-like GTPase)

Identifier: GO:0016559
Synonyms: peroxisome division; peroxisome proliferation
Parent terms: is a organelle fission; part of peroxisome organization
